Organism: Escherichia coli K-12
Source: Gene Ontology annotations
Aspect: biological process
Evidence codes: IBA biological aspect of ancestor; IMP mutant phenotype

Genes annotated directly (1):
- mobA (molybdenum cofactor guanylyltransferase): acts upstream of or within, IMP PMID:1648082 | involved in, IBA

GO term: bis(molybdopterin guanine dinucleotide)molybdenum biosynthetic process
The chemical reactions and pathways resulting in the formation of bis(molybdopterin guanine dinucleotide)molybdenum.
Identifier: GO:1902758
Synonyms: bis(molybdopterin guanine dinucleotide)molybdenum anabolism; bis(molybdopterin guanine dinucleotide)molybdenum biosynthesis; bis(molybdopterin guanine dinucleotide)molybdenum formation; bis(molybdopterin guanine dinucleotide)molybdenum synthesis; bis-Mo-molybdopterin-guanine dinucleotide cofactor biosynthetic process
Parent terms: is a Mo-molybdopterin cofactor biosynthetic process; is a nucleotide biosynthetic process
